trabecular bone
Mus musculus, Alliance of Genome Resources curated wild-type expression

Identifier: EMAPA:35873
Parent terms: is a bone tissue; part of bone
Aspect: anatomical structure

Genes expressed here (15):
- Bglap (bone gamma carboxyglutamate protein): (TS28, RNA in situ) PMID:10495271
- Bglap2 (bone gamma-carboxyglutamate protein 2): (TS28, RNA in situ) PMID:10495271
- Cldn11 (claudin 11): (TS28, RT-PCR) PMID:31112308; (TS28, immunohistochemistry) PMID:31112308
- Col2a1 (collagen, type II, alpha 1): (TS28, immunohistochemistry) PMID:22248926
- Ctsk (cathepsin K): (TS28, RT-PCR) PMID:31112308
- Dmp1 (dentin matrix protein 1): (TS28, knock-in reporter) PMID:37036533
- Fam20c (FAM20C, golgi associated secretory pathway kinase): (TS28, RNA in situ) PMID:20644212; (TS28, immunohistochemistry) PMID:20644212; 2 more
- Fgfr2 (fibroblast growth factor receptor 2): (TS28, RNA in situ) PMID:12756187
- Hoxa11 (homeobox A11): (TS28, knock-in reporter) PMID:31320650
- Ibsp (integrin binding sialoprotein): (TS28, RT-PCR) PMID:31112308
- Ift140 (intraflagellar transport 140): (TS28, immunohistochemistry) PMID:31238004; (TS27, immunohistochemistry) PMID:31238004
- Runx2 (runt related transcription factor 2): (TS28, RNA in situ) PMID:10495271
- Timp1 (tissue inhibitor of metalloproteinase 1): (TS28, immunohistochemistry) PMID:11052264
- Timp2 (tissue inhibitor of metalloproteinase 2): (TS28, immunohistochemistry) PMID:11052264
- Tspan3 (tetraspanin 3): (TS28, immunohistochemistry) PMID:31112308
